peptidyl-tyrosine dephosphorylation involved in inactivation of protein kinase activity (GO:1990264)
Mus musculus, miEAA, GO Annotations indirect mature

microRNAs (38):
mmu-miR-10a-5p mmu-miR-10b-5p mmu-miR-1192 mmu-miR-129-5p mmu-miR-1306-5p mmu-miR-139-5p mmu-miR-155-5p mmu-miR-17-5p mmu-miR-186-5p mmu-miR-1903 mmu-miR-290a-5p mmu-miR-292a-5p mmu-miR-297b-3p mmu-miR-3082-5p mmu-miR-3108-5p mmu-miR-327 mmu-miR-339-5p mmu-miR-362-5p mmu-miR-376c-3p mmu-miR-3971 mmu-miR-425-5p mmu-miR-450a-5p mmu-miR-466a-3p mmu-miR-466d-3p mmu-miR-466d-5p
mmu-miR-466e-3p mmu-miR-466i-5p mmu-miR-466k mmu-miR-466l-5p mmu-miR-467g mmu-miR-495-3p mmu-miR-5101 mmu-miR-5135 mmu-miR-532-3p mmu-miR-665-3p mmu-miR-670-5p mmu-miR-706 mmu-miR-709
